ZNF511 (zinc finger protein 511)
Homo sapiens, ChEA3 tissue library, upper GI

Content: genes co-expressed with the factor in samples of this tissue

Co-expressed genes (300):
RPSAP45, GATA1, ABC13-47656900H15.1, CD46P1, TPT1P8, CTD-3006G17.2, FRG2B, CA1, GFRA3, EIF5, RHD, DCUN1D5, ARFIP2, CHST2, CYP26A1, AQP11, SFT2D1, ARGFX, RP3-403A15.1, RPL12P11, MED10, DKKL1, RBM38, HMGN1P8, MARCHF3,
PIM2, NTN5, FAM86GP, RP3-522D1.2, SLC52A2, CDC34, MAP2K7, AC021016.7, CTD-2021A8.3, CCRL2, ALG8, QSOX2, ANK1, RP11-47G4.1, CTD-2533K21.1, AC005229.7, RP4-728D4.3, AC068533.7, FBXO3, BABAM1, MAP2K3, RPL39P18, LAMTOR5P1, DNAJC4, SNRPA1,
NOP56P2, CTA-268H5.9, TPM3P4, RP11-15H20.2, PF4V1, ANKRD9, AC007899.3, EEF1E1, MFSD2B, KCNT1, ZDHHC17, NATD1, C10orf95, RPS7P15, MPND, WDR55, ABC7-42418200C9.1, POU5F1P5, POLR3A, HSPA8P16, ASZ1, TARS3, GPR143, SOHLH2, NAA38,
ANKRD16, LRRC17, PROSER2, SLC4A1, FAM89B, RNF144A, ASH2L, ELAC1, ANP32B, RP11-801G16.2, NOC3L, MAGEH1, SLC22A4, RGCC, HEMGN, CARD19, RP1-34B20.4, AC007192.4, EMC4, CD248, IRF4, RPL23AP55, CAPS2, WDR4, RPL21P119,
FAXDC2, AC005752.10, POLR1D, RELB, FAM81A, UBIAD1, SNAPC1, RP11-606M12.1, FIP1L1, PRAMEF1, NXF4, CH17-248H7.3, F10, RPL17P25, RPL21P133, RP4-758J24.4, RP11-166B2.1, COX7A2L, UBE2O, POLD2, TCEAL9, CRCP, RP11-298C3.2, FKBP14, UVSSA,
SRP54, TDRD6, RAB36, SIAH2, PSMB6, RPL15P3, POLN, RP11-69L16.5, ABCB10, HBM, SMOC1, RP11-1036F1.1, SNRPCP13, PEF1, AC023283.1, RP1-232L22__A.1, ENO1P2, SERPINB6, H2AC25, IDH3B, RBM28, NFYAP1, SPDYE7P, TSPYL6, BSND,
SSNA1, NPM1P4, RP11-21G15.1, RHOG, POR, AMER3, RADX, COLEC10, BTBD17, TICAM1, CA2, AKR1B1, MKRN1, UROD, CLMB, SOX7, MED30, PRORP, PYCR2, GPR108, RNF114, P2RX6, NANOGNBP3, MRPS26, DAP3,
ZNF962P, ZNF627, CH17-164J11.1, COL26A1, RP11-301G23.1, ATPAF2, ABCB7, RNF24, MRPL22, PSMB7, AC074019.2, NF1P8, PLIN1, ILF2, NDUFS5, NPM3, TANK, DDIAS, GOLGA7, UBAC1, ARHGAP15, SSB, AL592183.1, ST7, EXTL2,
QPRT, TOR3A, AC092569.2, SEPTIN11, ADRB3, SWI5, C1orf122, ISCA1, PPWD1, INKA1, CPNE1, HERC4, ATF4, ETV2, GCNA, OARD1, EXTL1, WBP4, LANCL2, PRDM7, SOD1, SLC71A1, FAM32A, PTK2, TOP1,
RNF10, RP11-6J24.3, BTD, RPSAP5, MYOZ3, EEF1A1P31, RAB34, PRSS55, RP11-29H23.5, HBA2, CDK14, RP11-314A20.1, CPOX, KCTD13, MMADHC, GMEB2, CH17-472G23.2, RAB15, ZMYM5, ECH1, HSPA8P8, MARVELD1, CDK11A, CCDC28A, NDUFB1,
RPS2P44, ZNF350, HCCS, C1QTNF9, ING4, C5orf63, FRZB, ESCO2, MRPS21, BOLA3, ZC3H11A, NLGN4Y, C11orf58, CTD-2026D20.3, TTC1, IFITM3, MMP23B, U2AF1L4, MRAP, OR7E37P, POLR3K, CTD-2021K4.1, RPL26, PRKRA, NPM1P39,
CSAD, CTC-512J12.7, ZBTB11, PIK3R2, RP11-162A12.3, SLC1A6, MAN2A2, DNAJC30, WASH7P, MLF2, KLHL27, AKNA, ITGB3BP, DCPS, CFAP52, LIMS2, WBP2, GCDH, ISY1, NEFM, DMTN, CNBD1, SYVN1, AAGAB, HNRNPA1P10
